# ZNF148 (zinc finger protein 148)

Organism: Homo sapiens
Source: ChEA3 tissue library, muscle
Content: genes co-expressed with the factor in samples of this tissue

Co-expressed genes (300):
DMXL1, ERCC6L2, PHF3, USP34, ZNF644, MLH3, ARFGEF1, PTAR1, BRWD1, SENP6, RB1CC1, VCPIP1, ZNF451, TBL1XR1, CHD9, ZNF510, ZNF292, LRP6, CDK13, PIK3CA, CPLANE1, DDX6, ZBED6, TRPM7, MKLN1,
PIKFYVE, PPP6R3, GDAP2, MAP3K2, BNIP2, ATRX, DENND4C, APC, ARHGAP5, ZBTB41, ZNF805, CLOCK, WAPL, ZNF417, BIRC6, ZNF484, TRIP11, HCFC2, ATM, PURA, TNKS, FNIP1, LMBRD2, CEP192, ATF2,
BDP1, VPS13C, ZZZ3, PHIP, SBNO1, STAG1, MYO9A, SPG11, SCAF11, MED13, DOP1A, NBEAL1, SNX13, CRYBG3, BLTP3B, ITCH, NPAT, ERBIN, LTN1, ZNF81, POLK, SMAD4, APLF, PHACTR2, NBAS,
RICTOR, UBR1, LNPK, ARFGEF2, PHC3, BLTP1, ATAD2B, XRN1, SETX, CACUL1, UBR5, LIN7C, ATG2B, MGA, HOOK3, AL109923.1, ZFP30, MAP4K3, SKIC3, ARHGEF12, ICE1, RLIM, POMK, RLF, TRAPPC11,
RBAK, ZMYM4, JMY, OTULIN, RAPGEF6, BTBD7, ZNF606, LNPEP, ZNF573, ALMS1, SMAD5, PGGT1B, RO60, ZBTB11, VPS54, KDM5A, USP9X, PWWP2A, BRAF, RAB3GAP2, ZDHHC17, RNF169, MON2, ZNF800, CEP97,
RANBP2, RNF19A, CENPC, RELCH, BRD10, INVS, NUFIP2, ZNF407, ZBTB37, ZFX, PDS5B, TLK2, SECISBP2L, DNAJC13, GAPVD1, ZNF772, FBXO38, NF1, CREBRF, SENP5, COG3, HELZ, EEA1, ELK4, ATP7A,
ZC3H11A, RNF180, CDC42BPA, CEP350, SPAST, ZDHHC21, CAMSAP2, CEP295, PEX13, TRIP12, FANCM, TENT2, ANKRD36, PIK3R4, TOR1AIP2, ZNF460, ZNF518B, PDZD8, ATR, KDM4C, GPATCH2L, WDFY3, RP11-176H8.1, BMPR1A, INTS2,
TOGARAM1, HEATR5B, RBM27, RALGAPA1, LRBA, SLK, FBXL4, ZNF782, NHLRC2, MORC3, MSH3, APPBP2, ZNF236, DST, TAS2R30, SEPSECS, TRIM33, TAS2R31, WDR7, LCORL, LATS1, AKAP11, SLC35F5, ARID2, TRAPPC8,
ANKRD17, NCOA2, ZNF776, RC3H2, USP45, CCNT1, SETD2, DCUN1D1, MFAP3, XIAP, AHCTF1, RBMS3, ZNF84, KLF12, ST7L, DICER1, AQR, ZNF780B, RASSF8, USP32, MAN1A2, ZNF507, RBM12B, ANKRD12, IKZF2,
AKAP9, ANKRD36C, SWT1, ZNF638, ZNF654, PDS5A, FAM135A, RSBN1, PIK3C3, KRIT1, STAM2, UBE2W, CCDC66, TCP11L2, SLC30A6, ZNF227, BTBD8, PBRM1, ATF7IP, CHM, RBM41, MTX3, RC3H1, LONP2, ANKAR,
SUDS3, ZNF548, MIGA1, ZFYVE16, MTMR9, ZNF264, ITPR2, SMU1, ZDBF2, VPS13A, ARID4B, MBNL2, KANSL1L, LEMD3, PIK3C2A, RTTN, FOXN2, ZNF615, SHOC2, CEP85L, FSBP, HIPK3, ARHGAP12, SPICE1, ZNF543,
PLEKHA3, ZNF808, ZMYM2, ZNF770, MFN1, SPAG9, GTF2A1, AFG2A, CHD6, TAS2R64P, NIPBL, TASOR2, ASH1L, ZNF189, ZNF248, MALT1, RUFY2, ZNF790, LCOR, SOCS6, CCDC186, DYRK1A, N4BP2L2, ANKRD13C, ZNF12
